# Bowen's disease

Organism: Homo sapiens
Source: Enrichr library Rare Diseases AutoRIF Gene Lists
Set type: genes associated with a disease
Resource: https://amp.pharm.mssm.edu/geneshot/

Genes (292):
ABO, ACD, AFDN, AFP, AGA, AGT, AKT1, ALB, AMT, ANG, ANXA2, APOA1, APOE, APP, AQP3, ARC, ATF2, B2M, BAD, BAX, BCL2L1, BIRC2, BIRC3, BIRC5, BLM,
BOLL, BRAF, CA2, CALB2, CASP3, CASP8, CASP9, CAST, CCHCR1, CCIN, CCL2, CCL20, CCL21, CCL27, CCND1, CCR10, CD1A, CD1B, CD207, CD274, CD34, CD36, CD37, CD4, CD40,
CD44, CD46, CD5, CD53, CD55, CD59, CD63, CD68, CD81, CD82, CD86, CD9, CD99, CDH13, CDK2, CDKN1A, CDKN1B, CDKN2A, CDX2, CEACAM5, CEL, CFH, CFHR1, CFP, CFTR,
CHIA, CIC, CKAP4, CLDN1, CLDN4, COIL, CPM, CSF3R, CSK, CTAGE1, CTNNA1, CTNNB1, CXCL10, CXCL12, CXCL9, CXCR3, CYP24A1, CYP27A1, CYP27B1, DCD, DKK1, DNASE1, DNASE1L2, DSG1, DSG2,
DSP, DST, E2F1, EBAG9, EGF, EGFR, EGLN1, EIF4EBP1, EP300, EPCAM, EPOR, ERBB2, FAS, FASLG, FAU, FES, FGFR3, FHIT, FOS, FOXP3, GAN, GJB2, GJB6, GLI1, GP5,
GSTP1, HIF1A, HIPK2, HLA-B, HLA-G, HMOX1, HOXC4, HP, HPD, HRAS, ICAM1, IDE, IDS, IFI35, IFIT1, IL10, IL18, IRF7, ISG20, ITCH, JUP, KIN, KIT, KL, KLB,
KLF4, KPNA2, KRT1, KRT10, KRT14, KRT5, KRT7, KY, LAMC2, LAT, LGALS7, LIF, LUM, MAGEA4, MAK, MAL, MALL, MCC, MCM2, MCM5, MCM7, MDM2, MIB1, MIF, MIP,
MKI67, MLANA, MLH1, MMP12, MMP13, MMP21, MMP9, MSH2, MSH6, MSN, MTOR, MUC1, MVD, MYC, NAV1, NDP, NES, NF1, NFKBIA, NGF, NMS, NODAL, NOS2, NOTCH1, NOTCH2,
NPS, OAS1, OASL, OCLN, ODF2, OLAH, OVOL1, OVOL2, PALM, PCNA, PDC, PGC, PIAS3, PIP, PKP1, PKP2, PLD2, PLN, PML, POLE, POMC, PRKN, PSD, PTCH1, PTER,
PTGS2, PTK2, PTTG1, RAN, RECK, REL, REN, RHO, S100A2, S100A4, S100A6, S100A7, SCN8A, SCN9A, SDC1, SERPINA1, SHH, SIRT1, SLC7A5, SLURP1, SOX10, SOX9, SPRR2B, SPRR2D, SPRR3,
SRC, SRI, STAR, STAT1, STAT3, SUV39H2, TAGLN, TANK, TARS1, TCF3, TCF4, TERT, TG, TGFB1, TGFB2, TGFB3, TJP1, TLR7, TMC6, TMC8, TNF, TNFSF12, TNN, TP53, TP53BP1,
TP63, TRPA1, TRPV1, TRPV2, TRPV3, TRPV4, TXNDC5, UBC, VDR, VEGFA, VIP, WNT2, WRN, XIAP, XRCC1, ZEB2, ZFHX3
